# AV node cell action potential

Organism: Canis lupus familiaris
Source: Gene Ontology annotations
Aspect: biological process
Evidence codes: IEA electronic annotation

An action potential that occurs in an atrioventricular node cardiac muscle cell.

Genes annotated directly (2):
- SCN10A (sodium voltage-gated channel alpha subunit 10): involved in, IEA
- SCN5A (sodium voltage-gated channel alpha subunit 5): involved in, IEA

Further genes annotated to more specific terms (1):
- CACNB2 (calcium voltage-gated channel auxiliary subunit beta 2)

Identifier: GO:0086016
Synonyms: atrioventricular node cardiac muscle cell action potential; AV node cardiac muscle cell action potential
Parent terms: is a cardiac muscle cell action potential; part of AV node cell to bundle of His cell signaling
Child terms with annotated genes: membrane depolarization during AV node cell action potential (2)
